Organism: Homo sapiens
Source: Human Phenotype Ontology gene annotations
Further genes annotated only to more specific terms: 1190

Genes with this phenotype in their diseases (177):
- ACTG1: Baraitser-winter syndrome 2 (OMIM:614583)
- ADAMTS3: Hennekam syndrome (ORPHA:2136, very frequent)
- ALG12 (ALG12 alpha-1,6-mannosyltransferase): ALG12-congenital disorder of glycosylation (OMIM:607143); ALG12-CDG (ORPHA:79324, occasional)
- ALG3: ALG3-CDG (ORPHA:79321, frequent)
- AMPD2: pontocerebellar hypoplasia type 9 (OMIM:615809)
- ANK1: 8p11.2 deletion syndrome (ORPHA:251066, frequent)
- ARID1A: intellectual disability, autosomal dominant 14 (OMIM:614607, 1/1)
- ARID1B: Coffin-Siris syndrome 1 (OMIM:135900); 6q25.2q25.3 microdeletion syndrome (ORPHA:251056, frequent)
- ATR: Seckel syndrome 1 (OMIM:210600)
- B9D2 (B9 domain containing 2): Meckel syndrome, type 10 (OMIM:614175)
- BCOR: Microphthalmia, Lenz type (ORPHA:568, frequent); microphthalmia, syndromic 1 (OMIM:309800)
- BICD2: spinal muscular atrophy, lower extremity-predominant, 2b, prenatal onset, autosomal dominant (OMIM:618291)
- BLNK: Autosomal non-syndromic agammaglobulinemia (ORPHA:33110, occasional)
- BRCA1: Fanconi anemia (ORPHA:84, occasional)
- BRCA2: Fanconi anemia (ORPHA:84, occasional)
- BRIP1: Fanconi anemia (ORPHA:84, occasional)
- CACHD1: Davis-Wells syndrome (OMIM:621566, 1/1)
- CCBE1: Hennekam syndrome (ORPHA:2136, very frequent)
- CD79A: Autosomal non-syndromic agammaglobulinemia (ORPHA:33110, occasional)
- CD79B: Autosomal non-syndromic agammaglobulinemia (ORPHA:33110, occasional)
- CDK10: Al Kaissi syndrome (OMIM:617694)
- CHD7: CHARGE syndrome (ORPHA:138, very frequent)
- CHN1: Duane retraction syndrome (ORPHA:233, occasional)
- CHRNA7: chromosome 15q13.3 microdeletion syndrome (OMIM:612001, 6/19)
- CHST14: Musculocontractural Ehlers-Danlos syndrome (ORPHA:2953, very frequent)
- CNOT1: Pancreatic agenesis-holoprosencephaly syndrome (ORPHA:556955, occasional)
- COL11A1: fibrochondrogenesis 1 (OMIM:228520)
- COLEC10: 3MC syndrome 3 (OMIM:248340, 2/7); 3MC syndrome (ORPHA:293843, occasional)
- COLEC11: 3MC syndrome (ORPHA:293843, occasional)
- CPLX1: Wolf-Hirschhorn syndrome (OMIM:194190, frequent)
- CTBP1: Wolf-Hirschhorn syndrome (OMIM:194190, frequent)
- CTH: Cystathioninuria (ORPHA:212, occasional)
- CUL4B: intellectual developmental disorder, X-linked, syndromic, Cabezas type (OMIM:300354)
- DACT1: Townes-Brocks syndrome (ORPHA:857, very frequent)
- DDX3X: Toriello-Carey syndrome (ORPHA:3338, very frequent)
- DLX5: split hand-foot malformation 1 (OMIM:183600, 35%)
- DOCK7: developmental and epileptic encephalopathy, 23 (OMIM:615859, 3/3)
- DONSON: Meier-Gorlin syndrome 10 (OMIM:621528, 1/2)
- DSE: Musculocontractural Ehlers-Danlos syndrome (ORPHA:2953, very frequent)
- DSP: Lethal acantholytic erosive disorder (ORPHA:158687, occasional)
- EBP: X-linked dominant chondrodysplasia punctata (ORPHA:35173, very rare); X-linked chondrodysplasia punctata 2 (OMIM:302960)
- EDN1: Auriculocondylar syndrome (ORPHA:137888, frequent)
- EFEMP2: cutis laxa, autosomal recessive, type 1B (OMIM:614437, 1/1)
- EIF4A3: Richieri Costa-Pereira syndrome (ORPHA:3102, very frequent)
- EMC1: Global developmental delay-visual anomalies-progressive cerebellar atrophy-truncal hypotonia syndrome (ORPHA:480898, occasional)
- ERCC4: Fanconi anemia (ORPHA:84, occasional)
- ERCC6: Cockayne syndrome type 2 (OMIM:133540)
- ERCC8: Cockayne syndrome type 1 (OMIM:216400)
- ERLIN2: Recessive intellectual disability-motor dysfunction-multiple joint contractures syndrome (ORPHA:280384, occasional); Autosomal spastic paraplegia type 18 (ORPHA:209951, occasional)
- ESCO2: Roberts syndrome (ORPHA:3103, frequent); Roberts-SC phocomelia syndrome (OMIM:268300)
- ETFA: multiple acyl-CoA dehydrogenase deficiency (OMIM:231680)
- ETFB: multiple acyl-CoA dehydrogenase deficiency (OMIM:231680)
- ETFDH: multiple acyl-CoA dehydrogenase deficiency (OMIM:231680)
- EYA1: BOR syndrome (ORPHA:107, frequent)
- FAAP100: Fanconi anemia (ORPHA:84, occasional)
- FAM20C: lethal osteosclerotic bone dysplasia (OMIM:259775, occasional)
- FANCA: Fanconi anemia (ORPHA:84, occasional)
- FANCB (FA complementation group B): Fanconi anemia (ORPHA:84, occasional)
- FANCC: Fanconi anemia (ORPHA:84, occasional)
- FANCD2 (FA complementation group D2): Fanconi anemia (ORPHA:84, occasional)
- FANCE: Fanconi anemia (ORPHA:84, occasional)
- FANCF (FA complementation group F): Fanconi anemia (ORPHA:84, occasional)
- FANCG: Fanconi anemia (ORPHA:84, occasional)
- FANCI: Fanconi anemia (ORPHA:84, occasional)
- FANCL: Fanconi anemia (ORPHA:84, occasional)
- FANCM: Fanconi anemia (ORPHA:84, occasional)
- FAT4: Hennekam syndrome (ORPHA:2136, very frequent)
- FGD1: Aarskog-Scott syndrome (ORPHA:915, frequent)
- FGF10: Lacrimoauriculodentodigital syndrome (ORPHA:2363, frequent)
- FGFR2: Saethre-Chotzen syndrome (ORPHA:794, frequent); Antley-Bixler syndrome without genital anomalies or disordered steroidogenesis (OMIM:207410); Lacrimoauriculodentodigital syndrome (ORPHA:2363, frequent)
- FGFR3: Saethre-Chotzen syndrome (ORPHA:794, frequent); Lacrimoauriculodentodigital syndrome (ORPHA:2363, frequent)
- FGFRL1: Wolf-Hirschhorn syndrome (OMIM:194190, frequent)
- FIG4: Yunis-Varon syndrome (ORPHA:3472, frequent)
- FLNA: Otopalatodigital syndrome type 2 (ORPHA:90652, very frequent)
- FRAS1: Fraser syndrome (ORPHA:2052, frequent)
- FREM2: Fraser syndrome (ORPHA:2052, frequent)
- FRMPD4: intellectual developmental disorder, X-linked 104 (OMIM:300983, 1/8)
- GATA4: 8p23.1 microdeletion syndrome (ORPHA:251071, frequent)
- GJA1: Oculodentodigital dysplasia (ORPHA:2710, frequent); oculodentodigital dysplasia (OMIM:164200, occasional)
- GNAI3 (G protein subunit alpha i3): Auriculocondylar syndrome (ORPHA:137888, frequent)
- GRIP1: Fraser syndrome (ORPHA:2052, frequent)
- HOXA2: Microtia (ORPHA:83463, frequent)
- HYLS1: hydrolethalus syndrome 1 (OMIM:236680, 36/56)
- IGBP1: Corpus callosum agenesis-intellectual disability-coloboma-micrognathia syndrome (ORPHA:52055, very frequent)
- IGHM: Autosomal non-syndromic agammaglobulinemia (ORPHA:33110, occasional)
- IGLL1: Autosomal non-syndromic agammaglobulinemia (ORPHA:33110, occasional)
- INTU: short-rib thoracic dysplasia 20 with polydactyly (OMIM:617925)
- JUP: Lethal acantholytic erosive disorder (ORPHA:158687, occasional)
- KDM5B: intellectual developmental disorder, autosomal recessive 65 (OMIM:618109)
- KIF7: acrocallosal syndrome (OMIM:200990, 19/23)
- KLF13: chromosome 15q13.3 microdeletion syndrome (OMIM:612001, 6/19)
- LETM1: Wolf-Hirschhorn syndrome (OMIM:194190, frequent)
- LMX1B: 9q33.3q34.11 microdeletion syndrome (ORPHA:495818, occasional)
- LRRC8A: Autosomal non-syndromic agammaglobulinemia (ORPHA:33110, occasional)
- MAD2L2: Fanconi anemia (ORPHA:84, occasional)
- MAFB: Duane retraction syndrome (ORPHA:233, occasional)
- MAP3K7: frontometaphyseal dysplasia 2 (OMIM:617137, occasional)
- MAPRE2 (microtubule associated protein RP/EB family member 2): Multiple benign circumferential skin creases on limbs (ORPHA:2505, occasional)
- MASP1: 3MC syndrome (ORPHA:293843, occasional)
- MED12: Hardikar syndrome (ORPHA:1415, frequent)
- MEOX1: Klippel-Feil syndrome 2, autosomal recessive (OMIM:214300)
- MN1: CEBALID syndrome (OMIM:618774, 22/22)
- MSL3: Basilicata-Akhtar syndrome (OMIM:301032, 12/16)
- NAA10 (N-alpha-acetyltransferase 10, NatA catalytic subunit): Microphthalmia, Lenz type (ORPHA:568, frequent); microphthalmia, syndromic 1 (OMIM:309800)
- NIPA1: 15q11.2 microdeletion syndrome (ORPHA:261183, frequent)
- NIPA2: 15q11.2 microdeletion syndrome (ORPHA:261183, frequent)
- NSD2: Wolf-Hirschhorn syndrome (OMIM:194190, frequent)
- ORC4: Meier-Gorlin syndrome 2 (OMIM:613800)
- OTUD6B: intellectual developmental disorder with dysmorphic facies, seizures, and distal limb anomalies (OMIM:617452)
- PALB2: Fanconi anemia (ORPHA:84, occasional)
- PBX1 (PBX homeobox 1): congenital anomalies of kidney and urinary tract syndrome with or without hearing loss, abnormal ears, or developmental delay (OMIM:617641)
- PEX1: Zellweger syndrome (ORPHA:912, very frequent)
- PEX10: Zellweger syndrome (ORPHA:912, very frequent)
- PEX11B: Zellweger syndrome (ORPHA:912, very frequent)
- PEX12: Zellweger syndrome (ORPHA:912, very frequent)
- PEX13: Zellweger syndrome (ORPHA:912, very frequent)
- PEX14: Zellweger syndrome (ORPHA:912, very frequent)
- PEX16: Zellweger syndrome (ORPHA:912, very frequent)
- PEX19: Zellweger syndrome (ORPHA:912, very frequent)
- PEX2: Zellweger syndrome (ORPHA:912, very frequent)
- PEX26: Zellweger syndrome (ORPHA:912, very frequent)
- PEX3: Zellweger syndrome (ORPHA:912, very frequent)
- PEX5: Zellweger syndrome (ORPHA:912, very frequent)
- PEX6: Zellweger syndrome (ORPHA:912, very frequent)
- PIEZO1 (piezo type mechanosensitive ion channel component 1 (Er blood group)): lymphatic malformation 6 (OMIM:616843)
- PIGB: developmental and epileptic encephalopathy, 80 (OMIM:618580)
- PIK3CD (phosphatidylinositol-4,5-bisphosphate 3-kinase catalytic subunit delta): Autosomal non-syndromic agammaglobulinemia (ORPHA:33110, occasional)
- PIK3R1: Autosomal non-syndromic agammaglobulinemia (ORPHA:33110, occasional)
- PLCB4: Auriculocondylar syndrome (ORPHA:137888, frequent)
- PLOD1: Kyphoscoliotic Ehlers-Danlos syndrome due to lysyl hydroxylase 1 deficiency (ORPHA:1900, very rare)
- PMM2: PMM2-CDG (ORPHA:79318, occasional)
- POR: Congenital adrenal hyperplasia due to cytochrome P450 oxidoreductase deficiency (ORPHA:95699, occasional); Antley-Bixler syndrome without genital anomalies or disordered steroidogenesis (OMIM:207410)
- PTF1A: permanent neonatal diabetes mellitus-pancreatic and cerebellar agenesis syndrome (OMIM:609069)
- PURA (purine rich element binding protein A): PURA-related severe neonatal hypotonia-seizures-encephalopathy syndrome due to a point mutation (ORPHA:438216, occasional)
- RAB23: RAB23-related Carpenter syndrome (OMIM:201000)
- RAD51: Fanconi anemia (ORPHA:84, occasional)
- RAD51C: Fanconi anemia (ORPHA:84, occasional)
- RAI1: PMP22-RAI1 contiguous gene duplication syndrome (ORPHA:477817, occasional)
- RBMX: Severe X-linked intellectual disability, Gustavson type (ORPHA:3078, occasional)
- RFWD3: Fanconi anemia (ORPHA:84, occasional)
- RNF2: Luo-Schoch-Yamamoto syndrome (OMIM:619460, 1/2)
- SALL1: Townes-Brocks syndrome (ORPHA:857, very frequent)
- SALL4: Duane retraction syndrome (ORPHA:233, occasional)
- SEMA3E (semaphorin 3E): CHARGE syndrome (ORPHA:138, very frequent)
- SF3B4 (splicing factor 3b subunit 4): Nager acrofacial dysostosis (OMIM:154400, 15/15)
- SIX1: BOR syndrome (ORPHA:107, frequent)
- SIX5: BOR syndrome (ORPHA:107, frequent)
- SKI (SKI proto-oncogene): Shprintzen-Goldberg syndrome (OMIM:182212)
- SLC26A2: Multiple epiphyseal dysplasia type 4 (ORPHA:93307, occasional)
- SLX4: Fanconi anemia (ORPHA:84, occasional)
- SMARCD2: specific granule deficiency 2 (OMIM:617475, 1/4)
- SMCHD1: arhinia, choanal atresia, and microphthalmia (OMIM:603457, 1/40)
- SMS: intellectual developmental disorder, X-linked, syndromic, Snyder-Robinson type (OMIM:309583)
- SPI1: Autosomal non-syndromic agammaglobulinemia (ORPHA:33110, occasional)
- STXBP1: 9q33.3q34.11 microdeletion syndrome (ORPHA:495818, occasional)
- TBCE: Sanjad-Sakati syndrome (ORPHA:2323, very frequent)
- TBX15: Pelviscapular dysplasia (ORPHA:93333, frequent)
- TCF3: Autosomal non-syndromic agammaglobulinemia (ORPHA:33110, occasional)
- TCOF1: Treacher Collins syndrome 1 (OMIM:154500, 4/4)
- TFAP2A: Branchio-oculo-facial syndrome (ORPHA:1297, very frequent)
- TP63: EEC syndrome (ORPHA:1896, occasional)
- TRAPPC9: Intellectual disability-obesity-brain malformations-facial dysmorphism syndrome (ORPHA:352530, frequent)
- TUBB: Multiple benign circumferential skin creases on limbs (ORPHA:2505, occasional)
- TUBG1: 15q11.2 microdeletion syndrome (ORPHA:261183, frequent)
- TWIST1: Saethre-Chotzen syndrome (ORPHA:794, frequent)
- TWIST2: Barber-Say syndrome (ORPHA:1231, occasional)
- UBE2T (ubiquitin conjugating enzyme E2 T): Fanconi anemia (ORPHA:84, occasional)
- UBE3B: oculocerebrofacial syndrome, Kaufman type (OMIM:244450)
- VAC14: Yunis-Varon syndrome (ORPHA:3472, frequent)
- VSX1: craniofacial anomalies and anterior segment dysgenesis syndrome (OMIM:614195, 3/3)
- WAC: DeSanto-Shinawi syndrome due to WAC point mutation (OMIM:616708)
- WFS1: Wolfram-like syndrome (ORPHA:411590, frequent)
- WHCR (Wolf-Hirschhorn syndrome): Wolf-Hirschhorn syndrome (OMIM:194190, frequent)
- WNT7A: phocomelia, Schinzel type (OMIM:276820)
- XRCC2: Fanconi anemia (ORPHA:84, occasional)
- ZBTB18: intellectual developmental disorder, autosomal dominant 22 (OMIM:612337)
- ZNHIT3: PEHO syndrome (ORPHA:2836, very frequent)

Genes in whose patients this phenotype was looked for and not seen (1):
- ARID2 : Coffin-Siris syndrome 6 (OMIM:617808, 0/2)

Phenotype: Abnormal pinna morphology
An abnormality of the pinna, which is also referred to as the auricle or external ear.
Identifier: HP:0000377
Synonyms: Abnormal form of ears; Abnormally shaped ears; Auricular malformation; Deformed auricles; Deformed ears; Dysplastic ears
Parent terms: is a Abnormality of the outer ear
Child terms with annotated genes: Abnormal location of ears (995); Abnormal earlobe morphology (159); Cupped ear (79); Lop ear (9); Macrotia (291); Protruding ear (226); Calcification of the auricular cartilage (4); Unilateral external ear deformity (1); Hypertrophic auricular cartilage (1); Aplasia/Hypoplasia of the external ear (218); Abnormal antihelix morphology (45); Thickened ears (11); Abnormal antitragus morphology (10); Crumpled ear (6); Abnormal tragus morphology (15); Cystic lesions of the pinnae (1); Abnormal helix morphology (202); Simple ear (32); Auricular tag (1); Question mark ear (4); Auricular pit (1); Satyr ear (2); Round ear (7); Chondritis of pinna (1); Extra concha fold (1); Long ear (7); Short ear (3); Abnormal external ear cartilage morphology (14)
